# osteoblast development

Organism: Sus scrofa
Source: Gene Ontology annotations
Aspect: biological process
Evidence codes: IEA electronic annotation; ISS sequence or structural similarity

The process whose specific outcome is the progression of an osteoblast over time, from its formation to the mature structure. Osteoblast development does not include the steps involved in committing a cranial neural crest cell or an osteoprogenitor cell to an osteoblast fate. An osteoblast is a cell that gives rise to bone.

Genes annotated directly (3):
- CLEC5A (C-type lectin domain containing 5A): involved in, ISS; IEA
- LIMD1 (LIM domain containing 1): involved in, IEA
- TNN (tenascin N): involved in, IEA

Identifier: GO:0002076
Parent terms: is a cell development; part of osteoblast differentiation
